Organism: Xenopus laevis
Source: Gene Ontology annotations
Aspect: molecular function
Evidence codes: IEA electronic annotation

Genes annotated directly (2):
- traf2.L (TNF receptor associated factor 2 L homeolog): enables, IEA
- XB22061511.L (uncharacterized XB22061511 L homeolog): enables, IEA

Further genes annotated to more specific terms (24):
cd40lg.L, eda.L, eda.S, faslg.L, faslg.S, lta.L, lta.S, ltb.S, tnf.L, tnf.S, tnfsf10.L, tnfsf10.S, tnfsf10l.L, tnfsf11.S, tnfsf13b.L, tnfsf15.L, tnfsf15.S, traf2.S, traf3.L, traf3.S, traf4.L, traf5.L, traf6.L, traf6.S

GO term: tumor necrosis factor receptor superfamily binding
Binding to a member of the tumor necrosis factor receptor superfamily.
Identifier: GO:0032813
Synonyms: TNF receptor superfamily binding
Parent terms: is a cytokine receptor binding
Child terms with annotated genes: tumor necrosis factor receptor binding (26)
